Hypoplasia of columella
Homo sapiens, Enrichr library DisGeNET

Set type: genes associated with a disease
Resource: https://www.disgenet.org

Genes (12):
ACTB, ACTG1, ALX3, B3GLCT, ERF, KDM6A, KMT2D, LMBR1, NAA10, NALCN, RAP1A, RAP1B
